RSRC1 (Homo sapiens): relations recorded in curated interaction databases

RSRC1 interacts with AAMP (BioGRID) [PMID 35271311]; ACTR3B (HPRD) [PMID 16169070]; ATG16L1 (BioGRID) [PMID 30196744]; AUTS2 (IntAct/BioGRID) [PMID 30021884]; BMI1 (BioGRID) [PMID 24457600]; CD2BP2 (BioGRID) [PMID 35271311]; CDKN2A (BioGRID) [PMID 35271311]; CFAP20 (IntAct/BioGRID) [PMID 28514442]; COMMD1 (BioGRID) [PMID 35271311]; COMMD2 (BioGRID) [PMID 35271311]; COMMD4 (BioGRID) [PMID 35271311]; COMMD6 (BioGRID) [PMID 35271311]; CSNK2A1 (IntAct/BioGRID) [PMID 26186194, 28514442]; CSNK2A2 (IntAct/BioGRID) [PMID 26186194, 28514442]; CSNK2B (BioGRID) [PMID 33961781, 35271311]; CYCS (BioGRID) [PMID 33961781]; DDB1 (BioGRID) [PMID 35271311]; DDX21 (BioGRID) [PMID 35271311]; DDX23 (IntAct/BioGRID) [PMID 26186194, 28514442, 34079125]; DHX9 (BioGRID) [PMID 35271311]; DKC1 (BioGRID) [PMID 35271311]; DLGAP5 (IntAct/BioGRID) [PMID 26496610]; DOT1L (BioGRID) [PMID 35850772]; DVL2 (IntAct/BioGRID) [PMID 26496610]; EEF1A1 (IntAct/BioGRID/HPRD) [PMID 16169070].
RSRC1 interacts with ESR1 (IntAct/BioGRID) [PMID 31527615]; EXOSC2 (IntAct/BioGRID) [PMID 27173435]; EXOSC4 (IntAct/BioGRID) [PMID 27173435]; EXOSC7 (IntAct/BioGRID) [PMID 27173435]; EXOSC9 (IntAct/BioGRID) [PMID 27173435]; FOLR1 (BioGRID) [PMID 34185411]; GDF9 (IntAct/BioGRID/HPRD) [PMID 16169070]; GLUL (BioGRID) [PMID 35271311]; GNL3 (BioGRID) [PMID 35271311]; H2BC21 (BioGRID) [PMID 35271311]; H4C1 (BioGRID) [PMID 30804502]; H4C11 (BioGRID) [PMID 30804502]; H4C12 (BioGRID) [PMID 30804502]; H4C13 (BioGRID) [PMID 30804502]; H4C14 (BioGRID) [PMID 30804502]; H4C15 (BioGRID) [PMID 30804502]; H4C16 (BioGRID) [PMID 30804502]; H4C2 (BioGRID) [PMID 30804502]; H4C3 (BioGRID) [PMID 30804502]; H4C4 (BioGRID) [PMID 30804502]; H4C5 (BioGRID) [PMID 30804502]; H4C6 (BioGRID) [PMID 30804502]; H4C8 (BioGRID) [PMID 30804502]; H4C9 (BioGRID) [PMID 30804502]; HDAC11 (IntAct/BioGRID) [PMID 28514442, 33961781].
RSRC1 interacts with HNRNPL (BioGRID) [PMID 35271311]; IFI27L1 (BioGRID) [PMID 33961781]; IFI6 (BioGRID) [PMID 33961781]; ILF3 (BioGRID) [PMID 35271311]; ING3 (IntAct/BioGRID) [PMID 26496610]; JMJD6 (IntAct/BioGRID) [PMID 21555454, 23455924, 26186194, 28514442, 33961781]; LAMP2 (IntAct) [PMID 32814053]; LINC02910 (BioGRID) [PMID 33961781]; LRRC47 (IntAct/BioGRID) [PMID 27173435]; LSM2 (IntAct/BioGRID/HPRD) [PMID 16169070]; LUM (IntAct/BioGRID) [PMID 27173435]; MALL (BioGRID) [PMID 33961781]; MYCN (BioGRID) [PMID 35013218]; NCBP1 (IntAct/BioGRID) [PMID 26496610]; NCBP3 (IntAct/BioGRID) [PMID 26186194, 26382858, 28514442]; NELFE (IntAct/BioGRID) [PMID 26496610]; NHLRC2 (BioGRID) [PMID 30397336]; NHP2 (BioGRID) [PMID 35271311]; NOP10 (BioGRID) [PMID 35271311]; NR2C2 (BioGRID) [PMID 30463901]; NTRK1 (BioGRID) [PMID 25921289]; PAPOLA (IntAct/BioGRID) [PMID 26496610]; PAXBP1 (IntAct/BioGRID) [PMID 26186194, 28514442, 33961781]; POLR1D (BioGRID) [PMID 35271311]; PPP3CB (IntAct/BioGRID) [PMID 26496610].
RSRC1 interacts with PQBP1 (BioGRID) [PMID 33961781]; PRMT8 (BioGRID) [PMID 33961781]; PRPF40A (IntAct) [PMID 32814053]; PRPF8 (BioGRID) [PMID 28515276]; RAC3 (IntAct) [PMID 20195357]; RACGAP1 (IntAct/BioGRID) [PMID 26496610]; RAF1 (BioGRID) [PMID 36244648]; RAN (IntAct) [PMID 32814053]; RANBP2 (BioGRID) [PMID 35271311]; RPL11 (BioGRID) [PMID 35271311]; RPL5 (BioGRID) [PMID 35271311]; RPS27A (BioGRID) [PMID 35271311]; RSL1D1 (BioGRID) [PMID 35271311]; SAA1 (BioGRID) [PMID 33961781]; SF3B1 (BioGRID) [PMID 35271311]; SLIT2 (IntAct/BioGRID) [PMID 27173435]; SMC1A (BioGRID) [PMID 35271311]; SNRNP40 (IntAct/BioGRID) [PMID 26186194, 28514442, 33961781]; SNRNP70 (BioGRID) [PMID 29802200]; SNRPA (BioGRID) [PMID 35271311]; SNRPB (BioGRID) [PMID 35271311]; SNRPE (IntAct/BioGRID) [PMID 28514442, 33961781]; SNRPF (IntAct/BioGRID) [PMID 28514442]; SNRPG (BioGRID) [PMID 28514442]; SNRPGP15 (IntAct) [PMID 28514442].
RSRC1 interacts with SP7 (IntAct/BioGRID) [PMID 35140242]; SRPK1 (IntAct/BioGRID) [PMID 23602568]; SRPK2 (IntAct/BioGRID) [PMID 23602568, 33961781]; SRRM4 (IntAct/BioGRID) [PMID 32296183]; SSB (BioGRID) [PMID 35271311]; SSRP1 (BioGRID) [PMID 35271311]; TAF15 (BioGRID) [PMID 29884807]; TFIP11 (IntAct/BioGRID) [PMID 26186194, 28514442, 33961781]; TGS1 (IntAct/BioGRID) [PMID 26496610]; TSSC4 (IntAct/BioGRID) [PMID 26186194, 28514442]; UBA52 (BioGRID) [PMID 35271311]; UBB (BioGRID) [PMID 35271311]; UBC (BioGRID) [PMID 35271311]; UQCR11 (BioGRID) [PMID 33961781]; UTP14A (IntAct/BioGRID/HPRD) [PMID 16169070]; VPS18 (IntAct/BioGRID) [PMID 26496610]; XPO1 (BioGRID) [PMID 35271311]; YWHAG (IntAct/BioGRID) [PMID 17353931, 36931259]; ZC3H18 (BioGRID) [PMID 29298432]; ZRANB1 (BioGRID) [PMID 35944360].